Gene set: ALK
Organism: Homo sapiens
Source: Harmonizome dataset KEA Substrates of Kinases
Set type: kinase
Association: substrate-kinase associations from low-throughput or high-throughput phosphoproteomics data
Measurement: association by data aggregation
anaplastic lymphoma receptor tyrosine kinase. This gene encodes a receptor tyrosine kinase, which belongs to the insulin receptor superfamily. This protein comprises an extracellular domain, an hydrophobic stretch corresponding to a single pass transmembrane region, and an intracellular kinase domain. It plays an important role in the development of the brain and exerts its effects on specific neurons in the nervous system. This gene has been found to be rearranged, mutated, or amplified in a series of tumours including anaplastic large cell lymphomas, neuroblastoma, and non-small cell lung cancer. The chromosomal rearrangements are the most common genetic alterations in this gene, which result in creation of multiple fusion genes in tumourigenesis, including ALK (chromosome 2)/EML4 (chromosome 2), ALK/RANBP2 (chromosome 2), ALK/ATIC (chromosome 2), ALK/TFG (chromosome 3), ALK/NPM1 (chromosome 5), ALK/SQSTM1 (chromosome 5), ALK/KIF5B (chromosome 10), ALK/CLTC (chromosome 17), ALK/TPM4 (chromosome 19), and ALK/MSN (chromosome X).[provided by RefSeq, Jan 2011] (NCBI Entrez Gene Database, 238)
Link: http://www.ncbi.nlm.nih.gov/gene/238

Genes (12):
ALK, ATIC, GRB2, NPM1, PTPN11, PTPRZ1, SFPQ, SRCIN1, STAT3, SYP, VASP, ZC3HC1
